Organism: Homo sapiens
Source: miEAA, miRTarBase mature

microRNAs (2):
hsa-miR-142-3p, hsa-miR-335-5p

microRNA set: PCDHGA10
